# ALCLOMETASONE

Organism: Homo sapiens
Source: DGIdb

Targets (4):
- AR (androgen receptor): DTC
- SERPINA6 (serpin family A member 6): TEND, TTD
- NR3C1 (nuclear receptor subfamily 3 group C member 1): agonist; ChEMBL, TdgClinicalTrial
- ANXA1 (annexin A1): TEND
